Organism: Homo sapiens
Source: Gene Ontology annotations
Aspect: biological process
Evidence codes: IEA electronic annotation; IMP mutant phenotype; ISS sequence or structural similarity

Genes annotated directly (5):
- ANK2 (ankyrin 2): involved in, IEA
- CD9 (CD9 molecule): involved in, ISS; IEA
- UGT8 (UDP glycosyltransferase 8): involved in, IEA
- CNTNAP1 (contactin associated protein 1): involved in, IMP PMID:27818385; ISS; IEA
- EPB41L3 (erythrocyte membrane protein band 4.1 like 3): involved in, ISS

GO term: paranodal junction assembly
Formation of the junction between an axon and the glial cell that forms the myelin sheath. Paranodal junctions form at each paranode, i.e. at the ends of the unmyelinated nodes of Ranvier.
Identifier: GO:0030913
Synonyms: paranodal axoglial junction formation; paranodal junction biosynthesis; paranodal junction formation
Parent terms: is a cell-cell junction assembly; is a cellular component assembly involved in morphogenesis; part of myelin assembly
